CGS-8216
Homo sapiens, Probes & Drugs

Targets (16):
- GABRA1 (gamma-aminobutyric acid type A receptor subunit alpha1): biochemical pActivity 10.3
- GABRA2 (gamma-aminobutyric acid type A receptor subunit alpha2): biochemical pActivity 9.4
- GABRA3 (gamma-aminobutyric acid type A receptor subunit alpha3): biochemical pActivity 9.4
- GABRA4 (gamma-aminobutyric acid type A receptor subunit alpha4): biochemical pActivity 9.4
- GABRA5 (gamma-aminobutyric acid type A receptor subunit alpha5): biochemical pActivity 9.4
- GABRA6 (gamma-aminobutyric acid type A receptor subunit alpha6): biochemical pActivity 9.4
- GABRB1 (gamma-aminobutyric acid type A receptor subunit beta1): biochemical pActivity 9.4
- GABRB2 (gamma-aminobutyric acid type A receptor subunit beta2): biochemical pActivity 9.4
- GABRB3 (gamma-aminobutyric acid type A receptor subunit beta3): biochemical pActivity 10.3
- GABRD (gamma-aminobutyric acid type A receptor subunit delta): biochemical pActivity 9.4
- GABRE (gamma-aminobutyric acid type A receptor subunit epsilon): biochemical pActivity 9.4
- GABRG1 (gamma-aminobutyric acid type A receptor subunit gamma1): biochemical pActivity 9.4
- GABRG2 (gamma-aminobutyric acid type A receptor subunit gamma2): biochemical pActivity 10.3
- GABRG3 (gamma-aminobutyric acid type A receptor subunit gamma3): biochemical pActivity 9.4
- GABRP (gamma-aminobutyric acid type A receptor subunit pi): biochemical pActivity 9.4
- GABRQ (gamma-aminobutyric acid type A receptor subunit theta): biochemical pActivity 9.4
